Disease: autosomal recessive nonsyndromic deafness 44
Species: Rattus norvegicus
Database: Rat Genome Database disease ontology annotations
Description: An autosomal recessive nonsyndromic deafness that has material basis in mutation in the ADCY1 gene on chromosome 7p12.
Identifier: DOID:0110501
Synonyms: ADCY1-RELATED CONDITION; autosomal recessive deafness 44; AUTOSOMAL RECESSIVE NONSYNDROMIC HEARING LOSS 44; DFNB44
Parent terms: is a autosomal recessive nonsyndromic deafness
Evidence codes: ISO sequence orthology

Genes annotated directly (1):
- Adcy1 (adenylate cyclase 1): ISO from CTD; ISO from OMIM; ISO from ClinVar PMID:24033266
